eukaryotic initiation factor 4E binding
Rattus norvegicus, Gene Ontology annotations

Binding to eukaryotic initiation factor 4E, a polypeptide factor involved in the initiation of ribosome-mediated translation.

Identifier: GO:0008190
Synonyms: eIF4E binding
Parent terms: is a translation initiation factor binding
Aspect: molecular function
Evidence codes: IBA biological aspect of ancestor; IEA electronic annotation; IPI physical interaction; ISO sequence orthology; ISS sequence or structural similarity

Genes annotated directly (8):
- Larp1 (La ribonucleoprotein 1, translational regulator): enables, IEA; ISO
- Eif4ebp1 (eukaryotic translation initiation factor 4E binding protein 1): enables, IPI with Eif4e PMID:18952566; IEA; IBA; ISO
- Eif4ebp3 (eukaryotic translation initiation factor 4E binding protein 3): enables, IEA
- Angel1 (angel homolog 1): enables, ISS; ISO
- Eif4ebp2 (eukaryotic translation initiation factor 4E binding protein 2): enables, IEA; ISO
- Hhex (hematopoietically expressed homeobox): enables, ISO
- Ddx3x (DEAD-box helicase 3, X-linked): enables, ISO
- Eif4g1 (eukaryotic translation initiation factor 4 gamma 1): enables, IPI with Eif4e PMID:18952566; ISO
